Organism: Homo sapiens
Source: Harmonizome dataset GO Biological Process Annotations
Set type: biological process
Association: gene-biological process associations from curated gene annotations
Measurement: association by literature curation

Genes (159):
ABL1 ABL2 AMER1 ANKRD6 APC ASPM ATP6AP2 ATP6V0C ATP6V1C2 AXIN1 AXIN2 BAMBI BIRC8 BMAL1 BMP2 CAPRIN2 CAV1 CDC73 COL1A1 CSNK1A1 CSNK1D CSNK1G2 CSNK2A1 CTDNEP1 CTNNB1
DAB2 DACT1 DAPK3 DEPDC1B DISC1 DIXDC1 DKK2 DLX5 DVL1 DVL2 DVL3 EDA FGF10 FGF9 FGFR2 FGFR3 FRAT1 FRAT2 FZD1 FZD2 FZD5 GPC3 GPRC5B GSK3B HHEX
ILK JUP KANK1 LGR4 LGR5 LGR6 LRP5 LRP6 MACF1 MBD2 MLLT3 NFKB1 NKD1 NLE1 NRARP PPM1A PSMA1 PSMA2 PSMA3 PSMA4 PSMA5 PSMA6 PSMA7 PSMA8 PSMB1
PSMB10 PSMB11 PSMB2 PSMB3 PSMB4 PSMB5 PSMB6 PSMB7 PSMB8 PSMB9 PSMC1 PSMC2 PSMC3 PSMC4 PSMC5 PSMC6 PSMD1 PSMD10 PSMD11 PSMD12 PSMD13 PSMD14 PSMD2 PSMD3 PSMD4
PSMD5 PSMD6 PSMD7 PSMD8 PSMD9 PSME1 PSME2 PSME3 PSME4 PSMF1 RBPJ RNF146 RNF220 ROR2 RPS27A RSPO1 RSPO2 RSPO3 RSPO4 SALL1 SFRP1 SFRP2 SFRP4 SHH SKI
SMAD3 SMARCA4 SMURF2 SOX4 SPIN1 SRC SULF1 SULF2 TERT TLR2 TMEM198 TNKS TNKS2 TRPM4 UBA52 UBB UBC UBR5 USP34 WLS WNT1 WNT10B WNT2 WNT2B WNT3A
WNT4 WNT7A WNT8A WNT8B XIAP YAP1 ZBED3 ZEB2 ZRANB1

Gene set: positive regulation of wnt signaling pathway
Any process that activates or increases the frequency, rate or extent of Wnt signal transduction. (Gene Ontology, GO_0030177)
Link: http://amigo.geneontology.org/amigo/term/GO:0030177
